amyloid-beta clearance
Rattus norvegicus, Gene Ontology annotations

The process in which amyloid-beta is removed from extracellular brain regions by mechanisms involving cell surface receptors.

Identifier: GO:0097242
Synonyms: beta-amyloid clearance
Parent terms: is a multicellular organismal process
Child terms with annotated genes: amyloid-beta clearance by transcytosis (8); amyloid-beta clearance by cellular catabolic process (10)
Aspect: biological process
Evidence codes: IBA biological aspect of ancestor; IDA direct assay; IEA electronic annotation; IGI genetic interaction; IMP mutant phenotype; ISO sequence orthology

Genes annotated directly (9):
- Abcc1 (ATP binding cassette subfamily C member 1): acts upstream of or within, ISO
- Ide (insulin degrading enzyme): acts upstream of or within, ISO | involved in, IMP (occurs in neocortex; occurs in extracellular region) PMID:10684867; IGI with UniProtKB:P15127, Igf1r (has start location cerebral cortex neuron; has target end location extracellular region; has target start location extracellular region) PMID:19406747; IEA; ISO
- Insr (insulin receptor): involved in, IMP (has target end location cerebral cortex neuron; has target start location extracellular region; has input ComplexPortal:CPX-1183; has target end location hippocampal neuron; has target start location extracellular region) PMID:19406747
- Lrp2 (LDL receptor related protein 2): involved in, IMP (has input App; occurs in choroid plexus epithelial cell; has input App; occurs in choroid plexus epithelial cell) PMID:16306401
- Marco (macrophage receptor with collagenous structure): involved in, IMP (occurs in astrocyte; occurs in brain) PMID:15987691
- Mme (membrane metallo-endopeptidase): involved in, IDA (has start location cerebral cortex neuron; has target end location extracellular region; has target start location extracellular region) PMID:19406747; IBA; IEA; ISO
- Msr1 (macrophage scavenger receptor 1): involved in, IBA; ISO
- Trem2 (triggering receptor expressed on myeloid cells 2): involved in, IEA; ISO
- Tyrobp (transmembrane immune signaling adaptor Tyrobp): involved in, IEA; ISO

Genes annotated directly: involved in, ISO (9):
- C3 (complement C3)
- C5ar1 (complement C5a receptor 1)
- Clu (clusterin)
- Igf1r (insulin-like growth factor 1 receptor)
- Itgam (integrin subunit alpha M)
- Itgb2 (integrin subunit beta 2)
- Ldlr (low density lipoprotein receptor)
- Lrp1 (LDL receptor related protein 1)
- Syk (spleen associated tyrosine kinase)

Further genes annotated to more specific terms (12):
Abca7, Cd36, Cd36l1, Cltc, LOC134486712, Lrp4, Lrpap1, Picalm, Rab11a, Rab11b, Rab5a, Rab5al1
